Streptomyces collinus Tu 365: curated Gene Ontology annotations
Source: UniProt-GOA
Evidence codes: IDA direct assay; IPI physical interaction; TAS traceable author statement

potassium ion transmembrane transport (biological process, GO:0071805)
- B446_29190 (Potassium channel B446_29190): involved in, TAS PMID:26317472

protein homotetramerization (biological process, GO:0051289)
- B446_29190: involved in, IDA PMID:28723891

identical protein binding (molecular function, GO:0042802)
- B446_29190: enables, IPI with UniProtKB:S5VBU1 PMID:28723891

potassium ion leak channel activity (molecular function, GO:0022841)
- B446_29190: enables, TAS PMID:26317472
